segment specification
Homo sapiens, Gene Ontology annotations

The process in which segments assume individual identities; exemplified in insects by the actions of the products of the homeotic genes.

Identifier: GO:0007379
Parent terms: is a pattern specification process; part of segmentation
Child terms with annotated genes: somite specification (2); specification of nephron tubule identity (5)
Aspect: biological process
Evidence codes: IEA electronic annotation; ISS sequence or structural similarity; TAS traceable author statement

Genes annotated directly (4):
- TIGD5 (tigger transposable element derived 5): involved in, IEA
- MTF2 (metal response element binding transcription factor 2): involved in, ISS; IEA
- DVL2 (dishevelled segment polarity protein 2): involved in, ISS
- BMI1 (BMI1 proto-oncogene, polycomb ring finger): involved in, TAS PMID:7715727

Further genes annotated to more specific terms (7):
- COBL (cordon-bleu WH2 repeat protein)
- HES5 (hes family bHLH transcription factor 5)
- IRX1 (iroquois homeobox 1)
- IRX2 (iroquois homeobox 2)
- IRX3 (iroquois homeobox 3)
- OSR1 (odd-skipped related transcription factor 1)
- RIPPLY1 (ripply transcriptional repressor 1)
